Atf6 (activating transcription factor 6)
Mus musculus, RegNetwork

Targets (17):
- Atp2a2 (ATPase, Ca++ transporting, cardiac muscle, slow twitch 2)
- Casp12 (caspase 12)
- Ddit3 (DNA-damage inducible transcript 3)
- Eif2ak3 (eukaryotic translation initiation factor 2 alpha kinase 3)
- Ern2 (endoplasmic reticulum to nucleus signalling 2)
- Hspa5 (heat shock protein family A (Hsp70) member 5)
- Mapk14 (mitogen-activated protein kinase 14)
- Mbtps1 (membrane-bound transcription factor peptidase, site 1)
- Nr0b2 (nuclear receptor subfamily 0, group B, member 2)
- Psen1 (presenilin 1)
- Psen2 (presenilin 2)
- Rcan1 (regulator of calcineurin 1)
- Runx2 (runt related transcription factor 2)
- Srebf2 (sterol regulatory element binding factor 2)
- Srf (serum response factor)
- Wbp1 (WW domain binding protein 1)
- Yy1 (YY1 transcription factor)
